Organism: Homo sapiens
Source: Enrichr library huMAP
Set type: proteins that physically interact with the named protein or belong to its complex
Resource: http://proteincomplexes.org/

Genes (11):
DLGAP5, GLE1, NTMT1, NXF1, RANBP3, RANGAP1, RGPD5, SMPD4, SUMO1, TMEM214, UBE2I

Set: RCC1
